GO term: hormone-mediated signaling pathway
Species: Canis lupus familiaris
Database: Gene Ontology annotations
Description: The series of molecular signals mediated by the detection of a hormone.
Identifier: GO:0009755
Synonyms: hormone mediated signalling
Parent terms: is a signal transduction; part of cellular response to hormone stimulus
Child terms with annotated genes: thyroid hormone receptor signaling pathway (3); adiponectin-activated signaling pathway (5); prolactin signaling pathway (3); somatostatin signaling pathway (5); steroid hormone receptor signaling pathway (41); retinoic acid receptor signaling pathway (10); vitamin D receptor signaling pathway (1)
Aspect: biological process
Evidence codes: IBA biological aspect of ancestor; IEA electronic annotation

Genes annotated directly (2):
- TSHR (thyroid stimulating hormone receptor): involved in, IEA; IBA
- PPARD (peroxisome proliferator activated receptor delta): involved in, IEA; IBA

Genes annotated directly: involved in, IBA; IEA (10):
CRHBP, LHCGR, NR1D1, NR1D2, NR5A2, OSTN, PPARA, PPARG, RXFP1, RXFP2

Genes annotated directly: involved in, IEA (15):
GHSR TRH THRA THRB LATS2 CRHR1 LATS1 CRHR2 UCN3 GNAQ FSHR AGRP ASIP LGR6 NR5A1

Further genes annotated to more specific terms (59):
- ABHD2 (abhydrolase domain containing 2, acylglycerol lipase)
- ADIPOR2 (adiponectin receptor 2)
- APPL1 (adaptor protein, phosphotyrosine interacting with PH domain and leucine zipper 1)
- APPL2 (adaptor protein, phosphotyrosine interacting with PH domain and leucine zipper 2)
- AR (androgen receptor)
- CALCOCO1 (calcium binding and coiled-coil domain 1)
- CCDC62 (coiled-coil domain containing 62)
- DAXX (death domain associated protein)
- DDX17 (DEAD-box helicase 17)
- DDX5 (DEAD-box helicase 5)
- ESR1 (estrogen receptor 1)
- ESR2 (estrogen receptor 2)
- ESRRA (estrogen related receptor alpha)
- ESRRB (estrogen related receptor beta)
- ESRRG (estrogen related receptor gamma)
- GPER1 (G protein-coupled estrogen receptor 1)
- IL23R (interleukin 23 receptor)
- KLHL12 (kelch like family member 12)
- MED1 (mediator complex subunit 1)
- NCOA1 (nuclear receptor coactivator 1)
- NEDD4 (NEDD4 E3 ubiquitin protein ligase)
- NKX3-1 (NK3 homeobox 1)
- NR3C1 (nuclear receptor subfamily 3 group C member 1)
- NR3C2 (nuclear receptor subfamily 3 group C member 2)
- OR51E2 (olfactory receptor family 51 subfamily E member 2)
- PADI2 (peptidyl arginine deiminase 2)
- PAQR7 (progestin and adipoQ receptor family member 7)
- PAQR8 (progestin and adipoQ receptor family member 8)
- PDE3A (phosphodiesterase 3A)
- PGR (progesterone receptor)
- PHB1 (prohibitin 1)
- POU4F2 (POU class 4 homeobox 2)
- PPARGC1B (PPARG coactivator 1 beta)
- PRKAA2 (protein kinase AMP-activated catalytic subunit alpha 2)
- PRLR (prolactin receptor)
- PTF1A (pancreas associated transcription factor 1a)
- RARA (retinoic acid receptor alpha)
- RARB (retinoic acid receptor beta)
- RARG (retinoic acid receptor gamma)
- RELA (RELA proto-oncogene, NF-kB subunit)
- RWDD1 (RWD domain containing 1)
- RXRA (retinoid X receptor alpha)
- RXRB (retinoid X receptor beta)
- RXRG (retinoid X receptor gamma)
- SAFB (scaffold attachment factor B)
- SCGB2A2 (secretoglobin family 2A member 2)
- SST (somatostatin)
- SSTR1 (somatostatin receptor 1)
- SSTR2 (somatostatin receptor 2)
- SSTR3 (somatostatin receptor 3)
- SSTR5 (somatostatin receptor 5)
- TMF1 (TATA element modulatory factor 1)
- TRIP4 (thyroid hormone receptor interactor 4)
- UBE3A (ubiquitin protein ligase E3A)
- UBR5 (ubiquitin protein ligase E3 component n-recognin 5)
- VDR (vitamin D receptor)
- WBP2 (WW domain binding protein 2)
- ZDHHC7 (zinc finger DHHC-type palmitoyltransferase 7)
- ZMIZ1 (zinc finger MIZ-type containing 1)
